Organism: Rattus norvegicus
Source: Gene Ontology annotations
Aspect: biological process
Evidence codes: IEA electronic annotation; ISO sequence orthology

Genes annotated directly (4):
- Isl1 (ISL LIM homeobox 1): acts upstream of or within, ISO
- Hes1 (hes family bHLH transcription factor 1): acts upstream of or within, ISO
- Ctnnb1 (catenin beta 1): acts upstream of or within, ISO
- Hand2 (heart and neural crest derivatives expressed 2): involved in, IEA; ISO

Further genes annotated to more specific terms (5):
Eya1, Gng5, Six1, Tbx1, Tbx5

GO term: regulation of secondary heart field cardioblast proliferation
Any process that modulates the frequency, rate or extent of cardioblast proliferation in the second heart field. A cardioblast is a cardiac precursor cell. It is a cell that has been committed to a cardiac fate, but will undergo more cell division rather than terminally differentiating. The secondary heart field is the region of the heart that will form the majority of the mesodermal component of the right ventricle, the arterial pole (outflow tract) and the venous pole (inflow tract).
Identifier: GO:0003266
Synonyms: regulation of second heart field cardioblast proliferation; regulation of SHF cardioblast proliferation
Parent terms: is a regulation of cardioblast proliferation
Child terms with annotated genes: positive regulation of secondary heart field cardioblast proliferation (5)
